Gene set: increased pulmonary ventilation
Species: Mus musculus (genes given as human orthologs)
Database: Harmonizome dataset MPO Gene-Phenotype Associations
Description: increase in the respiratory minute volume, or the total volume of gas per minute inspired or expired expressed in liters per minute; refers to the exchange of air between the total respiratory space and the environment (Mammalian Phenotype Ontology, MP_0005575)
Link: http://www.informatics.jax.org/searches/Phat.cgi?id=MP:0005575
Set type: phenotype
Association: gene-phenotype associations from phenotyping studies of knockout mice
Measurement: association by various assays depending on phenotype

Genes (8):
PHOX2A EPO ACHE NIPAL3 DRD2 NOS1 CHRNB2 EGLN1
